abnormal conjunctival epithelium morphology
Mus musculus, Mouse Genome Informatics, Mammalian Phenotype annotations of single-gene genotypes

any structural anomaly of the conjunctival layer of epithelial cells covering inner surface of the eyelid and the front of the eyeball except over the cornea

Identifier: MP:0004481
Parent terms: is a abnormal conjunctiva morphology
Child terms with annotated genes: abnormal conjunctiva goblet cell morphology (4)

Genes whose perturbation gives this phenotype (2):
- Fas (Fas cell surface death receptor): Fas<lpr>/Fas<lpr> PMID:17208228
- Plg (plasminogen): Plg<tm1Jld>/Plg<tm1Jld> PMID:9473227

Further genes annotated to more specific terms (4):
Muc5ac, Nfkbiz, Nrtn, Thbs1
